2-Iodomelatonin
Homo sapiens, DSigDB

Evidence: ChEMBL activity

Targets (4):
- CYP2C19 (cytochrome P450 family 2 subfamily C member 19): AC50 7943.28 nM; Potency 7943.3 nM
- CYP3A4 (cytochrome P450 family 3 subfamily A member 4): AC50 15848.9 nM; Potency 15848.9 nM
- CYP1A2 (cytochrome P450 family 1 subfamily A member 2): AC50 398.11 nM
- CYP2D6 (cytochrome P450 family 2 subfamily D member 6 (gene/pseudogene)): AC50 501.19 nM; Potency 501.2 nM
